# Charcot-Marie-Tooth disease recessive intermediate C

Organism: Xenopus laevis
Source: Alliance of Genome Resources disease annotations
Evidence codes: IEA electronic annotation

A Charcot-Marie-Tooth disease intermediate type that has material basis in homozygous or compound heterozygous mutation in the PLEKHG5 gene on chromosome 1p36.

Associated genes (2):
- plekhg5.L (pleckstrin homology and RhoGEF domain containing G5 L homeolog): implicated via orthology, IEA based on PLEKHG5 (Hsa)
- plekhg5.S (pleckstrin homology and RhoGEF domain containing G5 S homeolog): implicated via orthology, IEA based on PLEKHG5 (Hsa)

Identifier: DOID:0110198
Synonyms: autosomal recessive intermediate Charcot-Marie-Tooth disease type C; CHARCOT-MARIE-TOOTH NEUROPATHY, RECESSIVE INTERMEDIATE C; CMTRIC; RI-CMTC; RI-CMT type C
Parent terms: is a Charcot-Marie-Tooth disease intermediate type; is a autosomal recessive disease
